GO term: beta-lactamase activity
Species: Escherichia coli K-12
Database: Gene Ontology annotations
Description: Catalysis of the reaction: a beta-lactam + H2O = a substituted beta-amino acid.
Identifier: GO:0008800
Parent terms: is a hydrolase activity, acting on carbon-nitrogen (but not peptide) bonds, in cyclic amides
Aspect: molecular function
Evidence codes: EXP inferred from experiment; IDA direct assay; IEA electronic annotation; IMP mutant phenotype

Genes annotated directly (3):
- dacD (D-alanyl-D-alanine carboxypeptidase DacD): enables, IDA PMID:22978571
- dacA (D-alanyl-D-alanine carboxypeptidase DacA): enables, IMP PMID:368033; IDA PMID:7980393; IEA
- ampC (beta-lactamase): enables, EXP PMID:12323371; EXP PMID:3264154; EXP PMID:3264155; EXP PMID:6998377; 2 more
